Signature: Breast_HaibeKains10_229genes_GENIUS_ERposHER2neg
Species: Homo sapiens
Database: GeneSigDB
Description: Additional file 3-GENIUS ER+/HER2- subtype signature This signature is actually the  AURKA Gene Module as published by Desmedt et al  Clinical Camcer Research  2008 (PMID: 18698033
Tissue: Breast
Study organism: Human
Platform: affy_U133A
Source paper: PMID 20156340, GENIUS-ERposHER2neg_signature1

Genes (229):
ABCA6 ADGRA2 ADRM1 AHSA1 AK5 ANG APLP1 AQP1 ARB2A ARHGAP11A ARHGDIB ATAD5 AUNIP AURKA AZIN1 BCKDHB BIRC5 BLM BORCS6 C1RL CACNA2D3 CAV1 CCHCR1 CCNB1 CCNB2
CDC20 CDC6 CDC7 CDCA4 CDH5 CDKN3 CENPA CENPN CENPU CHCHD2 CHMP1A CKAP5 CKS1B CKS2 CNIH4 COIL COQ2 CSTF2 CTDSP1 CYBRD1 DDX39A DDX56 DHTKD1 DIRAS3 DKK2
DLX2 DOCK1 DST DTYMK DUSP6 EEF1B2P3 EIF4A3 ENOX1 ERCC6L ERMAP ESD ESRP1 EXO1 EXOSC4 F3 FADD FCER1A FCGBP FIRRM FMOD FOS FOXM1 FRY FRZB FST
FZD4 GALC GAS6 GCAT GEM GGH GINS2 GINS3 GLRX2 GNAZ GNG11 GNG12 GTSE1 H2AX HMBOX1 HNRNPA2B1 HOXB6 HPRT1 HSD17B10 HSF1 IGF1 INSIG1 ISOC2 ITGBL1 JHY
JMJD4 KERA KIF20A KIF2C KIF4A KIZ LACTB2 LAPTM4B LAS1L LETM1 LHFPL6 LIMCH1 LMNB2 LPAR6 LRRC17 LRRC59 MAD2L1 MCM10 MCM2 MCM3 MRGBP MRPL58 MT1P3 MYO9A NCAPH
NDUFS1 NEIL3 NEK2 NKRF NR2F2 NUDT1 NUP155 OGN OLFML3 OS9 PELI2 PER1 PIMREG PIR PKMYT1 PLSCR4 PLXDC1 POLD1 POLR2D PRIM1 PUF60 RBMS3 RCE1 RFC4 RIPPLY3
RNASEH2A RP11-700P18.1 RPP38 RPS6KB2 RRM2 RRS1 RUNX1T1 RUVBL1 S100P SCAPER SCNN1B SEMA5A SF3B2 SFRP4 SHCBP1 SLC26A3 SLC2A1 SLC39A4 SLIT2 SNRK SNRPC SNRPD3 SNX1 SORBS1 SOX17
SPAG5 SPARCL1 SPRY1 SPRY2 SS18L1 STARD13 STEAP1 STIL STMN1 STRA13 STRAP SUPV3L1 SUV39H1 TACO1 TFPT TGFB3 TGFBR3 TGIF2 THBD THOP1 THYN1 TIMELESS TIMM10 TK1 TLR3
TMEM177 TMEM204 TNS2 TOMM34 TPD52L1 TPX2 TRIM24 TRIP13 TRPM2 TSEN34 TTC38 TTF2 TUBG1 TYMS U4 U47924.19 UBE2C UCKL1 VTCN1 VWA5A WDR45B WLS WNT5A YBX2 YTHDF1
ZFHX4 ZNF165 ZNF250 ZNF706
